neonatal nephrocutaneous inflammatory syndrome
Drosophila melanogaster, Alliance of Genome Resources disease annotations

An autoinflammatory disease characterized by intrauterine growth retardation and premature birth, fragile infection-prone skin, and nephromegaly with tubular dysfunction that has material basis in mutation in homozygous or compound heterozygous mutation in the EGFR gene on chromosome 7p11.

Identifier: DOID:0061191
Synonyms: neonatal inflammatory skin and bowel disease 2; NISBD2; NNCIS
Parent terms: is a autosomal recessive disease; is a autoinflammatory disease; is a myocarditis; is a Neonatal Inflammatory Skin and Bowel Disease
Evidence codes: IEA electronic annotation

Associated genes (1):
- Egfr (Epidermal growth factor receptor): implicated via orthology, IEA based on EGFR (Hsa)
